LINC03124 (Homo sapiens): relations recorded in MSigDB transcription factor motif sets

LINC03124 has its expression controlled by ELK1; ETS1; FOXF2; FOXL1; FOXM1; GABPA; GABPB1; GABPB2; HNF1A; HOXA9; KAT2B; LEF1; MAFG; MEIS1; MYOD1; MYOG; NFE2; NFE2L1; REPIN1; SP1; TAL1; TCF3.